Disease: Gestational Trophoblastic Neoplasms
Species: Homo sapiens
Database: DisGeNET, all sources
UMLS: C1135868
Class: Neoplastic Process

Score 0.3 or more (1):
- POU5F1 (POU class 5 homeobox 1)

Score below 0.1, mostly text-mined (97):
ERBB2, TP53, CDKN1C, SPP1, GLYAT, PPP1R13B, QPCT, SERPINA3, ACR, ACTG1, ACTG2, AKT1, AKT2, AMH, BCHE, BCL2, CEACAM1, ZFP36L2, CD44, DAB2, EGFR, ERBB3, ERV3-1, ETFA, PTK2B,
FTL, GGT1, HLA-DRB1, HMMR, IGFBP1, ITGA2, ITGB1, LAMP2, LEP, MCL1, MTHFR, MUC1, NME1, PAK1, PAK2, PDGFRA, PECAM1, PEG3, ABCB1, PIK3CA, PIK3CB, PIK3CD, PIK3CG, PSG6, PTEN,
SAT1, SOX2, SRY, STAT3, TP53BP2, VIM, PSCA, DOC2A, USP14, FHL5, PAK4, CIB2, PPP1R13L, RASSF1, MGAT4A, ACOT7, PDS5B, CD274, ZBTB7A, AKIRIN2, STARD7, ZNF248, PCTP, VSIR, NANOG,
CD276, QTRT1, KISS1R, RBM45, NRSN1, KHDC3L, NLRP7, ACTBL2, NCR3LG1, KIF7, MIR21, POTEKP, MIR370, MIR525, MIR518B, POTEM, POU5F1P3, POU5F1P4, GGTLC5P, GGTLC3, GGT2P, GGTLC4P
